GO term: triglyceride biosynthetic process
Species: Aspergillus nidulans FGSC A4
Database: Gene Ontology annotations
Description: The chemical reactions and pathways resulting in the formation of a triglyceride, any triester of glycerol.
Identifier: GO:0019432
Synonyms: triacylglycerol biosynthesis; triacylglycerol biosynthetic process; triglyceride anabolism; triglyceride biosynthesis; triglyceride formation; triglyceride synthesis
Parent terms: is a triglyceride metabolic process; is a acylglycerol biosynthetic process
Aspect: biological process
Evidence codes: IBA biological aspect of ancestor; IEA electronic annotation

Genes annotated directly (5):
- ANIA_00802 (phosphatidate phosphatase PAH1): involved in, IBA; IEA
- ANIA_04992 (phospholipid:diacylglycerol acyltransferase): involved in, IBA; IEA
- ANIA_06159 (putative diacylglycerol O-acyltransferase (DgaT)): involved in, IBA
- ANIA_06433 (Diacylglycerol acyltransferase family): involved in, IBA
- ANIA_11072 (diacylglycerol acyltransferase type 2A): involved in, IBA; IEA
